Set: Dihydropyrimidinuria
Species: Homo sapiens
Database: Harmonizome dataset DisGeNET Gene-Disease Associations
Description: Dihydropyrimidinase (DPD) deficiency is a very rare pyrimidine metabolism disorder with a variable clinical presentation including gastrointestinal manifestations (feeding problems, cyclic vomiting, gastroesophageal reflux, malabsorption with villous atrophy), hypotonia, intellectual deficit, seizures, and less frequently growth retardation, failure to thrive, microcephaly and autism. Asymptomatic cases are also reported. DPD deficiency increases the risk of 5-FU toxicity. (Orphanet Rare Disease Ontology, Orphanet_38874)
Link: https://www.disgenet.org/browser/0/1/0/C3495551
Set type: disease
Association: gene-disease associations curated from genetic association studies
Measurement: genetic association by data aggregation from genome-wide association and other genetic association studies

Genes (3):
CTSC, DPYD, DPYS
